# PMC6792490 F7

Organism: Homo sapiens
Source: Enrichr library PFOCR Pathways 2023
Set type: genes read from a pathway figure of a published paper
Resource: https://pfocr.wikipathways.org/

Genes (11):
APC, BAD, BAX, CASP3, CASP9, EGF, ERG, MSH6, MTOR, POLK, SMAD2

Study: PMC6792490
